PMC10330983-ab-22-0432-Supplementary-Table-9.pdf-86-DACH1 DACH1
Homo sapiens, Enrichr library Rummagene transcription factors

Study: PMC10330983
Set type: gene sets mined from supplementary tables of open-access papers
Resource: https://rummagene.com/

Genes (11):
- DACH1 (dachshund family transcription factor 1)
- DCTN6 (dynactin subunit 6)
- DDR2 (discoidin domain receptor tyrosine kinase 2)
- DECR1 (2,4-dienoyl-CoA reductase 1)
- DEF8 (differentially expressed in FDCP 8 homolog)
- DENND2C (DENN domain containing 2C)
- DGKB (diacylglycerol kinase beta)
- DGKH (diacylglycerol kinase eta)
- DHX15 (DEAH-box helicase 15)
- DIP2C (DIP2 acetate--CoA ligase C (putative))
- DKK3 (dickkopf Wnt signaling pathway inhibitor 3)
